Organism: Mus musculus
Source: miEAA, NPInter mature

microRNAs (3):
- mmu-miR-150-3p
- mmu-miR-216a-5p
- mmu-miR-450b-3p

microRNA set: Snx12
